Disease: spastic quadriplegic cerebral palsy 3
Species: Rattus norvegicus
Database: Alliance of Genome Resources disease annotations
Description: A spastic quadriplegic cerebral palsy that has material basis in homozygous mutation in the ADD3 gene on chromosome 10q24.
Identifier: DOID:0081361
Synonyms: ADD3-RELATED CONDITION; CPSQ3
Parent terms: is a autosomal recessive disease; is a spastic quadriplegic cerebral palsy
Evidence codes: IEA electronic annotation

Associated genes (3):
- Add2 (adducin 2): implicated via orthology, IEA based on hts (Dme)
- Add1 (adducin 1): implicated via orthology, IEA based on hts (Dme)
- Add3 (adducin 3): implicated via orthology, IEA based on ADD3 (Hsa), hts (Dme)
